Organism: Homo sapiens
Source: Rat Genome Database disease ontology annotations
Evidence codes: IAGP association of genotype and phenotype

Genes annotated directly (1):
- RRAS2 (RAS related 2): IAGP from ClinVar; IAGP from OMIM; IAGP from ClinVar PMID:10557073; 2 more

Disease: Noonan syndrome 12
A Noonan syndrome characterized by macrocephaly, facial anomalies including hypertelorism, downslanting palpebral fissures, and low-set ears, and other Noonan syndrome features that has material basis in heterozygous mutation in the RRAS2 gene on chromosome 11p15.2.
Identifier: DOID:0112170
Synonyms: NS12; RRAS2-RELATED CONDITION
Parent terms: is a autosomal dominant disease; is a Noonan syndrome
